Gene set: GNAI3
Organism: Homo sapiens
Source: Harmonizome dataset Hub Proteins Protein-Protein Interactions
Set type: hub protein
Association: protein-hub protein associations from aggregated protein-protein interaction data
Measurement: association by data aggregation
guanine nucleotide binding protein (G protein), alpha inhibiting activity polypeptide 3. Guanine nucleotide-binding proteins (G proteins) are involved as modulators or transducers in various transmembrane signaling pathways. G proteins are composed of 3 units: alpha, beta and gamma. This gene encodes an alpha subunit and belongs to the G-alpha family. Mutation in this gene, resulting in a gly40-to-arg substitution, is associated with auriculocondylar syndrome, and shown to affect downstream targets in the G protein-coupled endothelin receptor pathway. [provided by RefSeq, Jun 2012] (NCBI Entrez Gene Database, 2773)
Link: http://www.ncbi.nlm.nih.gov/gene/2773

Genes (114):
- IGF1R (insulin like growth factor 1 receptor)
- CHRM2 (cholinergic receptor muscarinic 2)
- GPSM1 (G protein signaling modulator 1)
- HTR1A (5-hydroxytryptamine receptor 1A)
- PLA2G12A (phospholipase A2 group XIIA)
- PLCB1 (phospholipase C beta 1)
- ADCY7 (adenylate cyclase 7)
- PLA2G1B (phospholipase A2 group IB)
- PLA2G4E (phospholipase A2 group IVE)
- RGS16 (regulator of G protein signaling 16)
- PLA2G2F (phospholipase A2 group IIF)
- PLA2G2E (phospholipase A2 group IIE)
- RGS12 (regulator of G protein signaling 12)
- RIC8A (RIC8 guanine nucleotide exchange factor A)
- PLA2G4B (phospholipase A2 group IVB)
- BAG6 (BAG cochaperone 6)
- RGS7 (regulator of G protein signaling 7)
- GPSM2 (G protein signaling modulator 2)
- CCDC88A (coiled-coil and HOOK domain protein 88A)
- RGS14 (regulator of G protein signaling 14)
- PIK3R5 (phosphoinositide-3-kinase regulatory subunit 5)
- TSHR (thyroid stimulating hormone receptor)
- AGTR2 (angiotensin II receptor type 2)
- PLCB4 (phospholipase C beta 4)
- PIK3R1 (phosphoinositide-3-kinase regulatory subunit 1)
- S1PR1 (sphingosine-1-phosphate receptor 1)
- OPRD1 (opioid receptor delta 1)
- ADCY1 (adenylate cyclase 1)
- PLA2G5 (phospholipase A2 group V)
- ATG2A (autophagy related 2A)
- NRAS (NRAS proto-oncogene, GTPase)
- PLA2G6 (phospholipase A2 group VI)
- CBX1 (chromobox 1)
- MICAL3 (microtubule associated monooxygenase, calponin and LIM domain containing 3)
- PIK3CB (phosphatidylinositol-4,5-bisphosphate 3-kinase catalytic subunit beta)
- RECQL4 (RecQ like helicase 4)
- OPRK1 (opioid receptor kappa 1)
- PTPRU (protein tyrosine phosphatase receptor type U)
- OPRL1 (opioid related nociceptin receptor 1)
- ADCY2 (adenylate cyclase 2)
- RGS20 (regulator of G protein signaling 20)
- PIK3R2 (phosphoinositide-3-kinase regulatory subunit 2)
- RGS2 (regulator of G protein signaling 2)
- GIPC1 (GIPC PDZ domain containing family member 1)
- HAUS1 (HAUS augmin like complex subunit 1)
- PLA2G12B (phospholipase A2 group XIIB)
- MTNR1B (melatonin receptor 1B)
- PLA2G2D (phospholipase A2 group IID)
- EDNRB (endothelin receptor type B)
- NGB (neuroglobin)
- ADCY8 (adenylate cyclase 8)
- CEP76 (centrosomal protein 76)
- RGS4 (regulator of G protein signaling 4)
- TRIM69 (tripartite motif containing 69)
- NUCLEOLIN (nucleolin multifunctional protein)
- CXCR4 (C-X-C motif chemokine receptor 4)
- SSTR1 (somatostatin receptor 1)
- HAUS4 (HAUS augmin like complex subunit 4)
- ADCY5 (adenylate cyclase 5)
- C5AR1 (complement C5a receptor 1)
- DRD2 (dopamine receptor D2)
- RIPK3 (receptor interacting serine/threonine kinase 3)
- LPAR1 (lysophosphatidic acid receptor 1)
- MTNR1A (melatonin receptor 1A)
- HRAS (HRas proto-oncogene, GTPase)
- CNR1 (cannabinoid receptor 1)
- CD59 (CD59 molecule (CD59 blood group))
- KRAS (KRas proto-oncogene, GTPase)
- GNAI3 (G protein subunit alpha i3)
- MAP3K3 (mitogen-activated protein kinase kinase kinase 3)
- ADORA1 (adenosine A1 receptor)
- BDKRB1 (bradykinin receptor B1)
- OPRM1 (opioid receptor mu 1)
- SSTR2 (somatostatin receptor 2)
- PIK3R3 (phosphoinositide-3-kinase regulatory subunit 3)
- PLA2G10 (phospholipase A2 group X)
- DRD3 (dopamine receptor D3)
- GRM7 (glutamate metabotropic receptor 7)
- JMJD7-PLA2G4B (JMJD7-PLA2G4B readthrough)
- RGS19 (regulator of G protein signaling 19)
- ADCY6 (adenylate cyclase 6)
- PIK3CD (phosphatidylinositol-4,5-bisphosphate 3-kinase catalytic subunit delta)
- NUCB1 (nucleobindin 1)
- ADCY4 (adenylate cyclase 4)
- PLCB3 (phospholipase C beta 3)
- PIK3CG (phosphatidylinositol-4,5-bisphosphate 3-kinase catalytic subunit gamma)
- PLCB2 (phospholipase C beta 2)
- ADRA2A (adrenoceptor alpha 2A)
- RGS5 (regulator of G protein signaling 5)
- GRM5 (glutamate metabotropic receptor 5)
- EDNRA (endothelin receptor type A)
- CRHR1 (corticotropin releasing hormone receptor 1)
- ADCY9 (adenylate cyclase 9)
- GNG3 (G protein subunit gamma 3)
- CXCR2 (C-X-C motif chemokine receptor 2)
- PLA2G2C (phospholipase A2 group IIC)
- PLA2G3 (phospholipase A2 group III)
- PTAFR (platelet activating factor receptor)
- RGS3 (regulator of G protein signaling 3)
- CNR2 (cannabinoid receptor 2)
- CD48 (CD48 molecule)
- CHRM4 (cholinergic receptor muscarinic 4)
- ADCY3 (adenylate cyclase 3)
- PLA2G2A (phospholipase A2 group IIA)
- MAP1LC3A (microtubule associated protein 1 light chain 3 alpha)
- GRM1 (glutamate metabotropic receptor 1)
- PIK3CA (phosphatidylinositol-4,5-bisphosphate 3-kinase catalytic subunit alpha)
- RGS10 (regulator of G protein signaling 10)
- PLA2G4A (phospholipase A2 group IVA)
- TRAF6 (TNF receptor associated factor 6)
- RGS18 (regulator of G protein signaling 18)
- DRD1 (dopamine receptor D1)
- CCR5 (C-C motif chemokine receptor 5)
- MAU2 (MAU2 sister chromatid cohesion factor)
